calcium-dependent protein serine/threonine phosphatase regulator activity (GO:0008597)
Rattus norvegicus, miEAA, GO Annotations indirect mature

microRNAs (1):
- rno-miR-290
